Organism: Mus musculus
Source: Gene Ontology annotations
Aspect: cellular component
Evidence codes: IDA direct assay

Genes annotated directly (2):
- Adat2: part of, IDA PMID:34057470; IDA PMID:40120092
- Adat3: part of, IDA PMID:34057470; IDA PMID:40120092

GO term: tRNA-specific adenosine-34 deaminase complex
A protein complex that possesses tRNA-specific adenosine-34 deaminase activity. In eukaryotes the complex is a heterodimer; the subunits are known as Tad2p and Tad3p in yeasts and Adat2 and Adat3 in human.
Identifier: GO:0052718
Synonyms: tRNA-A34 deaminase complex
Parent terms: is a intracellular protein-containing complex; is a catalytic complex
